Gene list: TG(20:3(5Z,8Z,11Z)/20:3n6/18:3(9Z,12Z,15Z))
Species: Homo sapiens
Database: Harmonizome dataset HMDB Metabolites of Enzymes
Link: http://www.hmdb.ca/metabolites/HMDB51204
Set type: metabolite
Association: protein-metabolite associations by manual literature curation
Measurement: association by literature curation

Genes (34):
APOA1, APOA4, APOA5, APOB, APOC3, APOE, CD36, CEL, CES1, CETP, CPT1A, CPT1B, CPT2, DGAT1, DGAT2, LIPA, LIPC, LIPE, LIPF, LIPG, LPL, MGLL, MOGAT1, MOGAT2, MOGAT3,
MTTP, P4HB, PLB1, PNLIP, PNLIPRP1, PNLIPRP2, PNPLA3, PNPLA4, SLC27A1
